Therapeutic Target Database, literature-reported target

Drugs by highest clinical status
Investigative: TENELLONE A (inhibitor); TENELLONE B (inhibitor); ARC-1028 (inhibitor); STAUROSPORINONE (inhibitor)

Function: Activated by cGMP. Phosphorylates a number of biologically important targets and is implicated in the regulation of smooth muscle relaxation, platelet function, sperm metabolism, cell division, and nucleic acid synthesis.
Class: Kinase
Synonyms: cGK; PRKGR
Gene: PRKG1; PRKG2
Target: cGMP-dependent protein kinase (cGK)
